Relations of Homo sapiens TRAF7 in curated interaction databases, through Pathway Commons

TRAF7 interacts with ABRAXAS2 (IntAct/BioGRID) [PMID 26186194, 28514442, 33961781]; ARRDC3 (BioGRID) [PMID 29416926]; ATG16L1 (BioGRID) [PMID 33961781]; ATG4C (BioGRID) [PMID 33961781]; BAG2 (BioGRID) [PMID 33961781]; BEND3 (BioGRID) [PMID 33961781]; BRPF3 (BioGRID) [PMID 31753913]; CD2BP2 (IntAct/BioGRID) [PMID 28514442, 33961781]; CDC42 (BioGRID) [PMID 31478661, 34215617]; CECR2 (BioGRID) [PMID 31753913]; CENPQ (BioGRID) [PMID 33961781]; CERT1 (IntAct/BioGRID) [PMID 28514442, 33961781]; CGNL1 (IntAct/BioGRID) [PMID 28514442, 33961781]; CLEC11A (IntAct/BioGRID) [PMID 26186194, 28514442, 33961781]; COMMD10 (IntAct/BioGRID) [PMID 28514442, 33961781]; CORO1A (IntAct/BioGRID) [PMID 26186194, 28514442, 33961781]; CUL3 (BioGRID) [PMID 35563538]; CYLD (HPRD) [PMID 16230348]; CYTH4 (BioGRID) [PMID 33961781]; DAO (BioGRID) [PMID 33961781]; DEUP1 (IntAct/BioGRID) [PMID 26186194, 28514442, 33961781]; DNAJA2 (BioGRID) [PMID 33961781]; DTNBP1 (IntAct/BioGRID) [PMID 26186194, 28514442, 33961781]; EMILIN1 (BioGRID) [PMID 33961781]; ENTR1 (BioGRID) [PMID 29395067].
TRAF7 interacts with EVL (IntAct/BioGRID) [PMID 28514442, 33961781]; FBXO28 (IntAct/BioGRID) [PMID 28514442, 33961781]; FBXW11 (BioGRID) [PMID 25900982]; FGFR1OP2 (BioGRID) [PMID 33961781]; FHIP1B (IntAct) [PMID 34882091]; FRMD1 (IntAct/BioGRID) [PMID 28514442, 33961781]; FXR1 (BioGRID) [PMID 33961781]; GPR156 (IntAct/BioGRID) [PMID 28514442, 33961781]; HOXA5 (BioGRID) [PMID 33961781]; HOXB1 (BioGRID) [PMID 33961781]; HOXB6 (BioGRID) [PMID 33961781]; HRAS (BioGRID) [PMID 34215617]; IFT57 (IntAct/BioGRID) [PMID 26186194, 28514442, 33961781]; IKBIP (IntAct/BioGRID) [PMID 28514442]; KIF14 (BioGRID) [PMID 31586073]; KRAS (BioGRID) [PMID 34215617]; KRT23 (BioGRID) [PMID 33961781]; KXD1 (BioGRID) [PMID 33961781]; LCA5 (IntAct/BioGRID) [PMID 26638075]; LIME1 (IntAct/BioGRID) [PMID 26186194, 28514442, 33961781]; MAP2K2 (BioGRID) [PMID 33961781]; MAP2K5 (IntAct/BioGRID) [PMID 28514442, 33961781]; MAP3K2 (IntAct/BioGRID) [PMID 26496610, 32707033, 36736316]; MAP3K3 (BIND/IntAct/BioGRID/HPRD) [PMID 14743216, 15001576, 32707033, 36736316]; MAP3K5 (BioGRID) [PMID 32445435].
TRAF7 interacts with MAP4K3 (BioGRID) [PMID 36736316]; MAP4K5 (BioGRID) [PMID 36736316]; MAPKAPK5 (BioGRID) [PMID 36736316]; MATN2 (BioGRID) [PMID 33961781]; MMP10 (IntAct/BioGRID) [PMID 28514442, 33961781]; NELL2 (IntAct/BioGRID) [PMID 28514442, 33961781]; NRAS (BioGRID) [PMID 34215617]; ODF2 (IntAct/BioGRID) [PMID 26638075]; OGT (BioGRID) [PMID 32296183]; OIP5 (IntAct/BioGRID) [PMID 26186194, 28514442, 33961781]; PELI2 (BioGRID) [PMID 34674267]; PFDN1 (BioGRID) [PMID 33961781]; PFDN2 (BioGRID) [PMID 33961781]; PFDN4 (IntAct/BioGRID) [PMID 28514442, 33961781]; POU5F1 (BioGRID) [PMID 26687479]; PRKAG2 (BioGRID) [PMID 31900314]; PUDP (BioGRID) [PMID 33961781]; PXDN (BioGRID) [PMID 33961781]; RABEP1 (BioGRID) [PMID 33961781]; RAC1 (IntAct/BioGRID) [PMID 28514442, 33961781, 34215617]; RAC2 (BioGRID) [PMID 34215617]; RALY (BioGRID) [PMID 33961781]; RALYL (IntAct/BioGRID) [PMID 26186194, 28514442, 33961781]; RGCC (IntAct/BioGRID) [PMID 26186194, 28514442, 33961781]; RHOA (BioGRID) [PMID 34215617].
TRAF7 interacts with RHOQ (BioGRID) [PMID 31871319]; RIGI (BioGRID) [PMID 32513696]; RIPK4 (BioGRID) [PMID 21903422]; RNF4 (BioGRID) [PMID 33961781]; RRAS2 (BioGRID) [PMID 34215617]; SCRIB (BioGRID) [PMID 33961781]; SERINC5 (BioGRID) [PMID 35474067]; SF3B3 (BioGRID) [PMID 35271311]; SKP1 (BioGRID) [PMID 33961781]; SLC25A48 (BioGRID) [PMID 33961781]; SNX27 (BioGRID) [PMID 34315543]; SP6 (IntAct/BioGRID) [PMID 26186194, 28514442, 33961781]; STAM (IntAct/BioGRID) [PMID 28514442, 33961781]; SYBU (IntAct/BioGRID) [PMID 28514442, 33961781]; TBX5 (BioGRID) [PMID 35182466]; TCP10L3 (BioGRID) [PMID 33961781]; TGOLN2 (BioGRID) [PMID 35696571]; TINAG (IntAct/BioGRID) [PMID 28514442, 33961781]; TMEM174 (BioGRID) [PMID 33961781]; TNS2 (BioGRID) [PMID 27432908]; TOP3B (BioGRID) [PMID 35748872]; TP53 (BioGRID) [PMID 34775479]; TRAF6 (HPRD) [PMID 16230348]; TRIM25 (BioGRID) [PMID 29117863]; TRIM44 (IntAct/BioGRID) [PMID 28514442, 33961781].
TRAF7 interacts with TRIM66 (BioGRID) [PMID 31753913]; TSPYL6 (IntAct/BioGRID) [PMID 28514442, 33961781]; TXLNA (BioGRID) [PMID 33961781]; UBE2D1 (IntAct/BioGRID) [PMID 19549727]; UBE2D2 (IntAct/BioGRID) [PMID 19549727]; UBE2D4 (IntAct/BioGRID) [PMID 19549727]; UBE2K (BioGRID) [PMID 19549727]; UBE2L3 (IntAct/BioGRID) [PMID 19549727]; UBE2L6 (IntAct/BioGRID) [PMID 19549727]; WFIKKN1 (BioGRID) [PMID 33961781]; ZBTB3 (BioGRID) [PMID 33961781]; ZFHX3 (BioGRID) [PMID 33961781]; ZNF263 (IntAct/BioGRID) [PMID 28514442, 33961781]; ZNF365 (BioGRID) [PMID 33961781]; ZNF750 (BioGRID) [PMID 25228645]; ZNF764 (IntAct/BioGRID) [PMID 28514442, 33961781].
TRAF7 is in a complex with CDC37 (CORUM) [PMID 14743216]; HSP90AA1 (CORUM) [PMID 14743216]; HSP90AB1 (CORUM) [PMID 14743216]; HSPA4 (CORUM) [PMID 14743216]; MAP2K5 (CORUM) [PMID 14743216]; MAP3K3 (CORUM) [PMID 14743216]; MARK2 (CORUM) [PMID 14743216]; PDRG1 (CORUM) [PMID 14743216]; PFDN2 (CORUM) [PMID 14743216]; YWHAB (CORUM) [PMID 14743216]; YWHAE (CORUM) [PMID 14743216]; YWHAG (CORUM) [PMID 14743216]; YWHAH (CORUM) [PMID 14743216]; YWHAQ (CORUM) [PMID 14743216]; YWHAZ (CORUM) [PMID 14743216].